Mesothelial cell, Fetal liver
Homo sapiens, CellMarker 2.0

Cell Ontology: CL:0000077
Papers: Comparative analysis of cell lineage differentiation during hepatogenesis in humans and mice at the single-cell transcriptome level. Cell research 2020 (PMID 32690901)
Tissue: Fetal liver
Condition: normal

Marker genes (1):
- PDPN (podoplanin): experiment (PMID 32690901)
